Organism: Candida dubliniensis CD36
Source: Gene Ontology annotations
Aspect: biological process
Evidence codes: IEA electronic annotation

Genes annotated directly: acts upstream of or within, IEA (12):
CD36_32810, CDC24, CDC5, CYR1, IML1, PLC1, PLD1, RGD3, RIM15, ROM2, SCH9, SST2

Further genes annotated to more specific terms (94):
CD36_00840 STE3 MRE11 CDC14 CDC7 CDC45 CDC28 CD36_43640 KOG1 SOG2 BUD5 MAD2 SSK1 CD36_19830 CD36_65200 RHO3 CRL1 GDI1 CAS4 CD36_72430 MEC1 UBC4 CD36_17640 CDC6 CSM3
GCN1 DDC1 GLE2 HOG1 YPD1 SLN1 CD36_60470 DBF2 CD36_28180 IPL1 RAC1 CBK1 BUB1 CNA1 GCN2 CHK1 SRR1 HTA1 GIN4 CD36_22530 CD36_60210 CD36_65610 NIK1 IRA2 DCK2
SSK2 CD36_13000 DCK1 ASC1 ORC1 CD36_11630 CD36_05940 TOR1 RIM11 CD36_73920 MDS3 BEM2 MRS6 CDC15 CDH1 CDC48 CD36_30810 SKN7 TSC11 KAR2 RHO2 TEL1 SKI2 SNF1 FLC2
CSC25 CD36_87040 IRE1 TCO89 MEC3 TEM1 CDC42 MOB2 RAS1 RAD53 CD36_33090 RFC2 LTE1 RCN1 BMH1 CD36_61600 CD36_31570 CD36_01680 CD36_33530

GO term: intracellular signal transduction
The process in which a signal is passed on to downstream components within the cell, which become activated themselves to further propagate the signal and finally trigger a change in the function or state of the cell.
Identifier: GO:0035556
Parent terms: is a signal transduction
Child terms with annotated genes: cell cycle checkpoint signaling (29); phosphorelay signal transduction system (8); ER-nucleus signaling pathway (9); endoplasmic reticulum unfolded protein response (5); stress-activated protein kinase signaling cascade (2); TOR signaling (8); signal transduction in response to DNA damage (15); RAM/MOR signaling (4); intracellular signaling cassette (36)
